Organism: Homo sapiens
Source: ChEA3 tissue library, osteoblast
Content: genes co-expressed with the factor in samples of this tissue

Co-expressed genes (300):
WFDC5, AQP12A, ELL2P4, TAAR2, RP11-379P1.4, GPR6, OR11G2, ELK1P1, AC005178.1, CTC-523E23.10, OR51A4, OR5AW1P, RP11-161P17.2, SAGE2P, RP11-358N4.3, KLK15, FTMT, OR10K2, SPMIP7, RP11-804H8.5, GHSR, IGLC4, OR5AP2, OR7C1, ASCL4,
RPL6P7, CSH1, OR5AZ1P, OR52E2, SLC22A12, ADGRG3, CDCA4P3, DCAF8L1, SIGLECL1, AC018717.2, RP5-1121H13.1, APOA4, DKKL1P1, USP17L24, USP17L25, USP17L26, AC226150.3, RP11-313I2.5, RP11-407N17.2, DMRTB1, CSHL1, SLC15A1, RP11-23J9.3, SLC6A19, RP11-368M16.10,
RP11-679I18.4, AADACL2, VENTXP7, RPS4XP4, AZGP1, OR7G3, AC093166.3, GSX1, PRR30, CH17-38B12.4, KNOP1P5, UGT1A9, RP4-614C10.4, WASF5P, PLA2G4D, REXO1L6P, HHLA1, OR2A5, RP11-491H9.3, LL0XNC01-16G2.1, BNIP3P2, BTNL8, SCNN1B, C2orf92, LPO,
RP11-25J3.2, CXorf65, CABP5, SYT5, DUSP29, SYN3, HEATR9, CTD-2345H1.1, IFNA10, IGKV2OR22-3, MYCLP1, NMD3P2, OR5M7P, RP1-274L7.3, RP11-56P9.6, RP11-744J10.2, RP11-747I9.1, SLAMF6P1, SLC25A5P4, TESPA1, TAS2R39, RP11-139E19.2, KRT25, AC005105.2, OR4C12,
RP11-882I15.1, NR1H4, GJB1, TRBV29-1, RP11-710N8.3, OR5C1, RP11-75A9.1, OR1G1, RP11-795A2.3, OR6K6, ACSM5P1, ERVV-2, CTD-2272G21.3, DEFB126, IGLV2-14, OFD1P10Y, RP11-341A22.1, RP11-370P15.1, RP11-536C10.11, SIGLEC7, SPINT5P, SPRR1B, TPMTP3, USP17L16P, AC007322.3,
AC010086.5, AC140725.8, ARL2BPP3, CDY3P, CH507-254M2.6, COX5BP8, CTB-179I1.2, CTC-457E21.10, FABP5P4, FMO10P, GU182343.7, H2AC2P, IGHV3OR16-9, KRTAP10-3, MRPS33P4, MT4, MTCO3P28, MTND1P22, MTND6P10, NDUFA5P10, OR10X1, OR13F1, OR14C36, OR2T1, OR4D5,
OR4R3P, OR56B3P, OR5BP1P, OR9G1, OSBPL9P1, POLR2KP2, RBMY2NP, RP1-52J10.9, RP1-92C4.1, RP11-1058G23.1, RP11-1072N2.2, RP11-119F7.6, RP11-163O19.10, RP11-212J19.1, RP11-21I4.3, RP11-405P11.1, RP11-707M1.7, RP11-80F22.8, RP11-864G5.7, RP5-1004I9.2, RPL32P35, RPL39P29, SIGLEC26P, SIGLEC28P, TP53TG3GP,
TRAJ51, TRIM51FP, VN1R31P, YWHAEP4, CTD-2557P19.4, RP3-359N14.1, RP11-342M3.2, UNC93A, MYH6, RP11-249L12.1, OR4G1P, EYA3, AF121897.4, RP5-1003J2.4, DEFB132, GTF2IP8, RP11-107C16.2, RP11-10A14.8, RP11-232A1.2, SSX3, SNRPEP9, ANKRD66, PLA2G2D, PPP1R10P1, PKD2L1,
SEMG1, SOFU1, ZNF652P1, NEU2, GPR157, IGKV1D-37, MTCO1P7, SLC9B1P1, TRAV15, GIPR, GOLGA6L6, AKR1B10P1, CXCL1P1, DAZ1, RP11-163O19.11, SPANXN2, RP3-340B19.5, ZP4, ANTXRLP1, OR2AI1P, AC112719.1, TCAF2, SLC25A6P3, SDAD1P4, NOBOX,
SEC14L6, PHB1P16, PIK3C2G, IGSF9, AC073135.4, FAM90A28P, RP11-218D6.3, MYORG, ADIPOR1P1, IL31, ZNF831, MYOM3, OR4D6, KIR2DP1, PDE11A, KRT24, TFR2, RP11-321E2.2, KRT8P49, KRT43P, KRTAP21-4P, KRT76, TMEM45A, RP11-481L19.3, KRT74,
REG1A, VTI1BP3, RP11-393N4.1, RP11-707E21.1, TREML1, TRPV3, KRT2, OR1M1, POU5F1, TMIGD3, TTC22, FRG2HP, NEUROD4, RP11-335E14.1, HLA-L, SLC7A15P, SMPD4P2, FAM219A, CENPIP1, TMEM145, FAM135B, GPR32, KRT8P32, LRRC34P1, KRT1,
RP11-346C16.1, TLR12P, CALB1, ANKRD18DP, M1AP, TH, NLRP7, PTPN5, RP11-223J15.2, B3GNT4, SPINK9, MAGEA2B, LRRC74A, RPH3A, GRIN2B, TGIF2LX, SLC17A7, COL9A1, SLC30A2, TBC1D8B, ZSWIM5P3, IGLV1-44, CT476828.21, CT476828.5, MEP1A

Transcription factor: DMRT1 (doublesex and mab-3 related transcription factor 1)
